Organism: Homo sapiens
Source: Harmonizome dataset GO Biological Process Annotations 2023
Set type: biological process
Association: gene-biological process associations from curated gene annotations
Measurement: association by literature curation

Genes (75):
- ALOX15B (arachidonate 15-lipoxygenase type B)
- ANXA1 (annexin A1)
- ARHGAP35 (Rho GTPase activating protein 35)
- ARID5B (AT-rich interaction domain 5B)
- CAV1 (caveolin 1)
- CDK5RAP3 (CDK5 regulatory subunit associated protein 3)
- CEBPA (CCAAT enhancer binding protein alpha)
- CEBPG (CCAAT enhancer binding protein gamma)
- CITED2 (Cbp/p300 interacting transactivator with ED-rich tail 2)
- COBL (cordon-bleu WH2 repeat protein)
- CRIPTO (cripto, EGF-CFC family member)
- DKK3 (dickkopf Wnt signaling pathway inhibitor 3)
- EPHB3 (EPH receptor B3)
- EZR (ezrin)
- FADD (Fas associated via death domain)
- FGF10 (fibroblast growth factor 10)
- FGFR2 (fibroblast growth factor receptor 2)
- FOXE1 (forkhead box E1)
- GCM2 (GCM transcription factor 2)
- GFER (growth factor, augmenter of liver regeneration)
- GLI2 (GLI family zinc finger 2)
- HAND2 (heart and neural crest derivatives expressed 2)
- HES1 (hes family bHLH transcription factor 1)
- HESX1 (HESX homeobox 1)
- HOXD3 (homeobox D3)
- IGSF3 (immunoglobulin superfamily member 3)
- LSR (lipolysis stimulated lipoprotein receptor)
- MDK (midkine)
- MET (MET proto-oncogene, receptor tyrosine kinase)
- MSN (moesin)
- NF1 (neurofibromin 1)
- NHERF1 (NHERF family PDZ scaffold protein 1)
- NKX2-1 (NK2 homeobox 1)
- NKX2-5 (NK2 homeobox 5)
- NKX2-8 (NK2 homeobox 8)
- NKX3-1 (NK3 homeobox 1)
- NOTCH4 (notch receptor 4)
- NR0B1 (nuclear receptor subfamily 0 group B member 1)
- NRG1 (neuregulin 1)
- PAX8 (paired box 8)
- PCSK9 (proprotein convertase subtilisin/kexin type 9)
- PHF1 (PHD finger protein 1)
- PKD2 (polycystin 2, transient receptor potential cation channel)
- PRKCSH (PRKCSH beta subunit of glucosidase II)
- PRL (prolactin)
- PROX1 (prospero homeobox 1)
- PTF1A (pancreas associated transcription factor 1a)
- RIPK3 (receptor interacting serine/threonine kinase 3)
- SALL1 (spalt like transcription factor 1)
- SHH (sonic hedgehog signaling molecule)
- SIX1 (SIX homeobox 1)
- SIX3 (SIX homeobox 3)
- SOD1 (superoxide dismutase 1)
- SOX2 (SRY-box transcription factor 2)
- SOX3 (SRY-box transcription factor 3)
- SOX9 (SRY-box transcription factor 9)
- SRP54 (signal recognition particle 54)
- STRA6 (signaling receptor and transporter of retinol STRA6)
- TBX1 (T-box transcription factor 1)
- TBX3 (T-box transcription factor 3)
- TCF21 (transcription factor 21)
- TG (thyroglobulin)
- TGFB3 (transforming growth factor beta 3)
- TGFBR1 (transforming growth factor beta receptor 1)
- TGFBR3 (transforming growth factor beta receptor 3)
- UGT1A10 (UDP glucuronosyltransferase family 1 member A10)
- UGT1A7 (UDP glucuronosyltransferase family 1 member A7)
- UGT1A8 (UDP glucuronosyltransferase family 1 member A8)
- UGT1A9 (UDP glucuronosyltransferase family 1 member A9)
- WNT10A (Wnt family member 10A)
- WNT11 (Wnt family member 11)
- WNT4 (Wnt family member 4)
- WT1 (WT1 transcription factor)
- XBP1 (X-box binding protein 1)
- ZBTB1 (zinc finger and BTB domain containing 1)

Gene set: gland development
The process whose specific outcome is the progression of a gland over time, from its formation to the mature structure. A gland is an organ specialised for secretion. (Gene Ontology, GO_0048732)
Link: http://amigo.geneontology.org/amigo/term/GO_0048732
